# beta-tubulin binding

Organism: Homo sapiens
Source: Harmonizome dataset GO Molecular Function Annotations 2025
Set type: molecular function
Association: gene-molecular function associations from curated gene annotations
Measurement: association by literature curation

Interacting selectively and non-covalently with the microtubule constituent protein beta-tubulin. (Gene Ontology, GO_0048487)

Genes (34):
- APPL1 (adaptor protein, phosphotyrosine interacting with PH domain and leucine zipper 1)
- ARL8A (ARF like GTPase 8A)
- ARL8B (ARF like GTPase 8B)
- B4GALT1 (beta-1,4-galactosyltransferase 1)
- BBS4 (Bardet-Biedl syndrome 4)
- BCAS3 (BCAS3 microtubule associated cell migration factor)
- CCT5 (chaperonin containing TCP1 subunit 5)
- CDK5R1 (cyclin dependent kinase 5 regulatory subunit 1)
- CIMAP3 (ciliary microtubule associated protein 3)
- DLEC1 (DLEC1 cilia and flagella associated protein)
- DNAI7 (dynein axonemal intermediate chain 7)
- EMD (emerin)
- EML4 (EMAP like 4)
- FGF13 (fibroblast growth factor 13)
- GABARAP (GABA type A receptor-associated protein)
- GABARAPL1 (GABA type A receptor associated protein like 1)
- GABARAPL2 (GABA type A receptor associated protein like 2)
- GJB6 (gap junction protein beta 6)
- IFT74 (intraflagellar transport 74)
- LRPPRC (leucine rich pentatricopeptide repeat containing)
- MAP1S (microtubule associated protein 1S)
- PACRG (parkin coregulated)
- PDCD5 (programmed cell death 5)
- PEX14 (peroxisomal biogenesis factor 14)
- RACGAP1 (Rac GTPase activating protein 1)
- SLC6A4 (solute carrier family 6 member 4)
- SMC3 (structural maintenance of chromosomes 3)
- SPAST (spastin)
- TAOK1 (TAO kinase 1)
- TBCD (tubulin folding cofactor D)
- TRPV4 (transient receptor potential cation channel subfamily V member 4)
- TTLL7 (tubulin tyrosine ligase like 7)
- UXT (ubiquitously expressed prefoldin like chaperone)
- VAPB (VAMP associated protein B and C)

Link: http://amigo.geneontology.org/amigo/term/GO:0048487
